# ICD10:Q77

Organism: Homo sapiens
Source: DISEASES (Jensen lab), knowledge channel; confidence from 1 to 5

Genes annotated directly: confidence 5, MedlinePlus (18):
FGFR3, TTC21B, IFT172, EVC2, TRIP11, CEP120, CSPP1, IFT80, DYNC2I2, DYNC2I1, SLC26A2, IFT140, WDR19, EVC, DYNC2H1, COL2A1, CHST3, WDR35
